# small ethmoid bone

Organism: Mus musculus
Source: Mouse Genome Informatics, Mammalian Phenotype annotations of single-gene genotypes

reduced size of the single midline facial bone that separates the nasal cavity from the brain, located at the roof of the nose between the two orbits

Genes whose perturbation gives this phenotype (2):
- Hyal2 (hyaluronoglucosaminidase 2): Hyal2<tm1.1Bfla>/Hyal2<tm1.1Bfla> PMID:28081210
- Nipbl (NIPBL cohesin loading factor): Nipbl<Gt(RRS564)Byg>/Nipbl<+> PMID:19763162

Identifier: MP:0030303
Synonyms: decreased ethmoid bone size; decreased ethmoidal bone size; reduced ethmoid bone size; reduced ethmoidal bone size; small ethmoidal bone
Parent terms: is a abnormal ethmoid bone morphology
